# ph reduction

Organism: Homo sapiens
Source: Harmonizome dataset GO Biological Process Annotations 2015
Set type: biological process

Any process that reduces the internal pH of an organism, part of an organism or a cell, measured by the concentration of the hydrogen ion. (Gene Ontology, GO_0045851)

Genes (25):
- TTPA (alpha tocopherol transfer protein)
- SLAMF8 (SLAM family member 8)
- CLIC4 (CLIC family member 4)
- ATP4A (ATPase H+/K+ transporting subunit alpha)
- ATP6V1B1 (ATPase H+ transporting V1 subunit B1)
- ATP6V0E2 (ATPase H+ transporting V0 subunit e2)
- PPT1 (palmitoyl-protein thioesterase 1)
- RAB38 (RAB38, member RAS oncogene family)
- CLN6 (CLN6 transmembrane ER protein)
- ATP6V0E1 (ATPase H+ transporting V0 subunit e1)
- ATP6AP1 (ATPase H+ transporting accessory protein 1)
- RAB7A (RAB7A, member RAS oncogene family)
- CLN3 (CLN3 lysosomal/endosomal transmembrane protein, battenin)
- FASLG (Fas ligand)
- CLN5 (CLN5 lysosomal BMP synthase)
- ATP6V0A4 (ATPase H+ transporting V0 subunit a4)
- ATP6V0A2 (ATPase H+ transporting V0 subunit a2)
- TCIRG1 (T cell immune regulator 1, ATPase H+ transporting V0 subunit a3)
- RAB20 (RAB20, member RAS oncogene family)
- ATP6V1H (ATPase H+ transporting V1 subunit H)
- ATP6V0A1 (ATPase H+ transporting V0 subunit a1)
- SLC11A1 (solute carrier family 11 member 1)
- CLCN3 (Cl-/H+ antiporter 3)
- RAB39A (RAB39A, member RAS oncogene family)
- AQP11 (aquaporin 11)

Link: http://amigo.geneontology.org/amigo/term/GO:0045851
